Organism: Gallus gallus
Source: miRDB v6.0
Method: targets predicted by MirTarget, scored from 50 to 100; a score above 80 is most likely real

Predicted targets, score 80 to 90 (29):
- ZSWIM5 (zinc finger SWIM-type containing 5)
- TMEM128 (transmembrane protein 128)
- KCTD6 (potassium channel tetramerization domain containing 6)
- RB1CC1 (RB1 inducible coiled-coil 1)
- RWDD3 (RWD domain containing 3)
- PPARA (peroxisome proliferator activated receptor alpha)
- GCNT7 (glucosaminyl (N-acetyl) transferase family member 7)
- CLDN11 (claudin 11)
- AUTS2 (activator of transcription and developmental regulator AUTS2)
- SERAC1 (serine active site containing 1)
- PCDH9 (protocadherin 9)
- IQGAP1 (IQ motif containing GTPase activating protein 1)
- CALM2 (calmodulin 2)
- GRID2 (glutamate ionotropic receptor delta type subunit 2)
- SPAG9 (sperm associated antigen 9)
- XPO1 (exportin 1)
- GLS2 (glutaminase 2)
- TBC1D12 (TBC1 domain family member 12)
- AVL9 (AVL9 cell migration associated)
- KLHL31 (kelch like family member 31)
- NSMCE1 (NSE1 homolog, SMC5-SMC6 complex component)
- FBXW7 (F-box and WD repeat domain containing 7)
- DNAJC6 (DnaJ heat shock protein family (Hsp40) member C6)
- RD3 (retinal degeneration 3)
- CAB39 (calcium binding protein 39)
- ZAP1 (zinc finger antiviral protein 1)
- PDZRN4 (PDZ domain containing ring finger 4)
- ADGRL3 (adhesion G protein-coupled receptor L3)
- HMBS (hydroxymethylbilane synthase)

Predicted targets, score 90 to 100 (10):
- ASB3 (ankyrin repeat and SOCS box containing 3)
- EME1 (essential meiotic structure-specific endonuclease 1)
- GPBP1 (GC-rich promoter binding protein 1)
- KCTD10 (potassium channel tetramerization domain containing 10)
- MYEF2 (myelin expression factor 2)
- MYH10 (myosin, heavy chain 10, non-muscle)
- TMED2 (transmembrane p24 trafficking protein 2)
- TRPM7 (transient receptor potential cation channel subfamily M member 7)
- UBE2E3 (ubiquitin conjugating enzyme E2 E3)
- ZNF608 (zinc finger protein 608)

Transcript models since retired from RefSeq, score 80 or more (24):
XM_015295541, XM_015295547, XM_004935336, XM_015295544, XM_004949695, XM_015295126, XM_015284711, XM_015286790, XM_015277586, XM_015292524, XM_015291623, XM_015289942, XM_015283376, XM_015283865, XM_001235109, XM_015292523, XM_015295127, XM_015295540, XM_015295542, XM_015286792, XM_015286791, XM_015295543, XM_004943311, XM_015295548

microRNA: gga-miR-2131-3p
